Disease: Mild non-proliferative diabetic retinopathy
Species: Homo sapiens
Database: DisGeNET, all sources
UMLS: C0730276
Class: Disease or Syndrome

Score below 0.1, mostly text-mined (6):
- ACE (angiotensin I converting enzyme)
- G6PD (glucose-6-phosphate dehydrogenase)
- GAD1 (glutamate decarboxylase 1)
- POLA1 (DNA polymerase alpha 1, catalytic subunit)
- SLC50A1 (solute carrier family 50 member 1)
- UCN3 (urocortin 3)
